# RHOXF2

Organism: Homo sapiens
Source: Harmonizome dataset Pathway Commons Protein-Protein Interactions
Set type: interacting protein
Association: protein-protein associations from low-throughput or high-throughput protein-protein interaction data
Measurement: association by data aggregation

Rhox homeobox family, member 2.  (NCBI Entrez Gene Database, 84528)

Genes (44):
ATN1, ATXN1, CCDC33, CCNK, CHAC1, CLASRP, CLDN7, DAZAP2, DEDD2, DTX2, DVL2, EFEMP2, EWSR1, FBF1, HOXC13, LENG8, LSM4, LZTS2, MED7, MVP, NANOG, NEU4, PITX1, PLOD3, POLR3D,
POU2AF1, PSMF1, RADIL, RAMAC, RBFOX1, RBFOX2, RBM11, RBPMS, SERF2, SNAPC1, TENT5B, TENT5D, TOLLIP, TRIP13, UBE2DNL, UPF1, UTP6, VPS25, ZBTB32

Link: http://www.ncbi.nlm.nih.gov/gene/84528
